Gene list: mir223
Organism: Homo sapiens
Source: Harmonizome dataset GeneRIF Biological Term Annotations
Set type: biological term
Association: gene-biological term associations from literature-supported statements describing functions of genes
Measurement: association by literature curation

Genes (53):
LMO2 MIR185 MIR16-1 TP53 MIR15A MIR145 AKT1 KPNA1 EPB41L3 TCF3 NLRP3 MIR27A CHUK MIR223 MIR23A FBXW7 MIR494 MIR25 ECT2 FOXO1 PARP1 MIR142 MIR29C MEF2C MIR20A
IGF1R PRDM1 CARM1 IGF1 MIR221 MIR375 MIR199B NFIA MIR122 MIR146A MIR17 RUNX1 TAL1 MIR96 MIR21 CCNT1 CDKN1A HSP90B1 STMN1 KPNA4 PAX6 NOTCH1 ARTN MIR143 RUNX1T1
IL10 E2F1 CEBPA
